Organism: Mus musculus
Source: Mouse Genome Informatics, Mammalian Phenotype annotations of single-gene genotypes

Genes whose perturbation gives this phenotype (3):
- Mecom (MDS1 and EVI1 complex locus): Mecom<tm1Mmor>/Mecom<tm1Mmor> PMID:9256345
- Myf5 (myogenic factor 5): Myf5<tm1Jae>/Myf5<tm1Jae> PMID:9268580; Myf5<tm1Pas>/Myf5<tm1Pas> PMID:15386014; Myf5<tm1Tajb>/Myf5<tm1Tajb> PMID:15386014; 1 more
- Tcf15 (transcription factor 15): Tcf15<tm1Eno>/Tcf15<tm1Eno> PMID:8955271

Phenotype: absent myotome
absence of the mesoderm that is derived from the somite that is fated to become the musculature
Identifier: MP:0012249
Synonyms: absent muscle plate; absent myomere(s)
Parent terms: is a abnormal myotome morphology
